Cercopithecine betaherpesvirus 5 chemokine vCXCL2 (gene: UL147)
Homo sapiens, Enrichr library Virus-Host PPI P-HIPSTer 2020

Set type: human proteins that interact, or are predicted to interact, with a virus or viral protein
Resource: http://phipster.org/

Genes (127):
ADNP, AHCY, APP, ARHGAP32, ARHGEF11, ARHGEF4, ARRB2, B2M, BAG3, BRCA1, CBL, CBLB, CBX8, CCL1, CCL11, CCL13, CCL14, CCL15, CCL16, CCL17, CCL18, CCL19, CCL2, CCL22, CCL23,
CCL24, CCL25, CCL26, CCL27, CCL28, CCL3, CCL3L1, CCL4, CCL4L1, CCL5, CCL7, CCL8, CD2, CD2AP, CD4, CD8A, CDK2, CELSR2, CLEC10A, CX3CL1, CXCL1, CXCL12, CXCL13, CXCL2, CXCL3,
CXCL5, CXCL6, CXCL8, CXCL9, CYLD, DAAM1, DIAPH1, DTX3, EGFR, ELAVL1, ENAH, EP300, EVL, EZR, F12, FASLG, FBXO11, FMNL1, FN1, FYB1, GAB1, GAB2, GAB3, GRB2, GSK3B,
HMGN2, HSP90AA1, HSPA5, IGSF8, ITGA4, KDM6B, KIF4A, KIR3DS1, LILRB1, LILRB2, MEF2A, MEX3C, MSN, NEDD9, NFATC4, PDE4D, PF4, PF4V1, PFAS, PHACTR2, PPBP, PRSS3, PTGES3, PTPN14, REPS1,
RHOA, SEC23A, SENP3, SF3B4, SFTPA2, SH3BP1, SLC9A2, SQSTM1, SRC, SRPK2, STAMBP, STAT1, STAT3, SUV39H2, SYNJ2, TARS1, TP53, UBC, UBD, VARS1, VCAM1, VCPIP1, WASF1, XCL2, YBX3,
YLPM1, ZYX
